# PMC8140076-41467 2021 23294 MOESM3 ESM.xlsx-Gut Tube-CDX2 CDX2

Organism: Homo sapiens
Source: Enrichr library Rummagene transcription factors
Set type: gene sets mined from supplementary tables of open-access papers
Resource: https://rummagene.com/

Genes (37):
- CMTM8 (CKLF like MARVEL transmembrane domain containing 8)
- FOXA2 (forkhead box A2)
- TGFB2 (transforming growth factor beta 2)
- CLDN6 (claudin 6)
- LGR5 (leucine rich repeat containing G protein-coupled receptor 5)
- CLDN7 (claudin 7)
- CLDN4 (claudin 4)
- VEGFA (vascular endothelial growth factor A)
- RAB15 (RAB15, member RAS oncogene family)
- PODXL (podocalyxin like)
- IGFBP5 (insulin like growth factor binding protein 5)
- ESPN (espin)
- CD9 (CD9 molecule)
- SOCS2 (suppressor of cytokine signaling 2)
- PKDCC (protein kinase domain containing, cytoplasmic)
- KRT7 (keratin 7)
- SPINK1 (serine peptidase inhibitor Kazal type 1)
- RAB25 (RAB25, member RAS oncogene family)
- LYZ (lysozyme)
- GATA6 (GATA binding protein 6)
- CLDN3 (claudin 3)
- NKX2-1 (NK2 homeobox 1)
- TOX3 (TOX high mobility group box family member 3)
- SOX2 (SRY-box transcription factor 2)
- SOX17 (SRY-box transcription factor 17)
- CRB3 (crumbs cell polarity complex component 3)
- EPCAM (epithelial cell adhesion molecule)
- VIL1 (villin 1)
- STARD10 (StAR related lipid transfer domain containing 10)
- SPARC (secreted protein acidic and cysteine rich)
- CPM (carboxypeptidase M)
- COL2A1 (collagen type II alpha 1 chain)
- TSPAN7 (tetraspanin 7)
- CYP26A1 (cytochrome P450 family 26 subfamily A member 1)
- HAS2 (hyaluronan synthase 2)
- KRT19 (keratin 19)
- CDH1 (cadherin 1)

Study: PMC8140076
